Gene list: VASH1-AS1
Species: Homo sapiens
Database: Enrichr library lncHUB lncRNA Co-Expression
Set type: genes whose expression correlates most with the named gene across public RNA-seq samples
Resource: https://amp.pharm.mssm.edu/lnchub/

Genes (100):
- NIM1K (NIM1 serine/threonine protein kinase)
- GDF1 (growth differentiation factor 1)
- DPYSL4 (dihydropyrimidinase like 4)
- CLIP2 (CAP-Gly domain containing linker protein 2)
- ACAP3 (ArfGAP with coiled-coil, ankyrin repeat and PH domains 3)
- MIR9-1HG (MIR9-1 host gene)
- FMNL3 (formin like 3)
- PCDHGB5 (protocadherin gamma subfamily B, 5)
- LHFPL4 (LHFPL tetraspan subfamily member 4)
- PCDHGA10 (protocadherin gamma subfamily A, 10)
- QKI (QKI, KH domain containing RNA binding)
- TBKBP1 (TBK1 binding protein 1)
- PCDHGA3 (protocadherin gamma subfamily A, 3)
- ZNF428 (zinc finger protein 428)
- CASTOR3P (CASTOR family member 3, pseudogene)
- MATCAP1 (microtubule associated tyrosine carboxypeptidase 1)
- RASSF4 (Ras association domain family member 4)
- ZNF853 (zinc finger protein 853)
- RFTN2 (raftlin family member 2)
- CRMP1 (collapsin response mediator protein 1)
- POMT2 (protein O-mannosyltransferase 2)
- PCBP4 (poly(rC) binding protein 4)
- DNAJC18 (DnaJ heat shock protein family (Hsp40) member C18)
- APBA2 (amyloid beta precursor protein binding family A member 2)
- FYN (FYN proto-oncogene, Src family tyrosine kinase)
- NLGN3 (neuroligin 3)
- ZCCHC24 (zinc finger CCHC-type containing 24)
- NOVA2 (NOVA alternative splicing regulator 2)
- PCDHGC5 (protocadherin gamma subfamily C, 5)
- NOVA1 (NOVA alternative splicing regulator 1)
- IFFO1 (intermediate filament family orphan 1)
- PWWP3A (PWWP domain containing 3A, DNA repair factor)
- PCDHGA2 (protocadherin gamma subfamily A, 2)
- PCDHGA1 (protocadherin gamma subfamily A, 1)
- RNF214 (ring finger protein 214)
- PCDHGC4 (protocadherin gamma subfamily C, 4)
- CADM4 (cell adhesion molecule 4)
- PCDHGA4 (protocadherin gamma subfamily A, 4)
- RASSF2 (Ras association domain family member 2)
- METRN (meteorin, glial cell differentiation regulator)
- TUBG2 (tubulin gamma 2)
- POU6F1 (POU class 6 homeobox 1)
- VASH1 (vasohibin 1)
- PCDHGA12 (protocadherin gamma subfamily A, 12)
- FEZ1 (fasciculation and elongation protein zeta 1)
- PCDHGA6 (protocadherin gamma subfamily A, 6)
- TTYH1 (tweety family member 1)
- LUC7L (LUC7 like)
- DPYSL2 (dihydropyrimidinase like 2)
- PCDHGC3 (protocadherin gamma subfamily C, 3)
- NLGN2 (neuroligin 2)
- PALD1 (phosphatase domain containing paladin 1)
- PCDHGA5 (protocadherin gamma subfamily A, 5)
- GPSM1 (G protein signaling modulator 1)
- SYT11 (synaptotagmin 11)
- OLIG2 (oligodendrocyte transcription factor 2)
- APC2 (APC regulator of Wnt signaling pathway 2)
- WSCD1 (WSC domain sialate O sulfotransferase 1)
- DCLK2 (doublecortin like kinase 2)
- NKAIN4 (sodium/potassium transporting ATPase interacting 4)
- GPR173 (G protein-coupled receptor 173)
- CNRIP1 (cannabinoid receptor interacting protein 1)
- CERS1 (ceramide synthase 1)
- APBB1 (amyloid beta precursor protein binding family B member 1)
- PCDHGA11 (protocadherin gamma subfamily A, 11)
- TREH (trehalase)
- ZNF821 (zinc finger protein 821)
- GDI1 (GDP dissociation inhibitor 1)
- MVB12B (multivesicular body subunit 12B)
- FSD1 (fibronectin type III and SPRY domain containing 1)
- PCDHGB1 (protocadherin gamma subfamily B, 1)
- FXYD6 (FXYD domain containing ion transport regulator 6)
- PCDHGA8 (protocadherin gamma subfamily A, 8)
- MAGED4B (MAGE family member D4B)
- PACS2 (phosphofurin acidic cluster sorting protein 2)
- CLIP3 (CAP-Gly domain containing linker protein 3)
- DENND2A (DENN domain containing 2A)
- FAM181B (family with sequence similarity 181 member B)
- PCDHGB3 (protocadherin gamma subfamily B, 3)
- TRIM9 (tripartite motif containing 9)
- CACNG7 (calcium voltage-gated channel auxiliary subunit gamma 7)
- PCDHGB6 (protocadherin gamma subfamily B, 6)
- PCDHGB7 (protocadherin gamma subfamily B, 7)
- LRRC4B (leucine rich repeat containing 4B)
- TSC22D4 (TSC22 domain family member 4)
- TRO (trophinin)
- NRXN2 (neurexin 2)
- OLIG1 (oligodendrocyte transcription factor 1)
- SEMA6B (semaphorin 6B)
- TUBB2B (tubulin beta 2B class IIb)
- GFAP (glial fibrillary acidic protein)
- MBD3 (methyl-CpG binding domain protein 3)
- MAGED4 (MAGE family member D4)
- SRRM5 (serine/arginine repetitive matrix 5)
- PCDHGB4 (protocadherin gamma subfamily B, 4)
- PCDHGA9 (protocadherin gamma subfamily A, 9)
- PCDHGA7 (protocadherin gamma subfamily A, 7)
- PURG (purine rich element binding protein G)
- PCDHGB2 (protocadherin gamma subfamily B, 2)
- HSD11B1L (hydroxysteroid 11-beta dehydrogenase 1 like)
